Organism: Caenorhabditis elegans
Source: WormEnrichr library GO Biological Process AutoRIF
Set type: genes linked to the term through PubMed papers that mention both

Genes (12):
zfp-1, let-19, ser-5, hsp-16.2, htz-1, dot-1.1, pal-1, ama-1, lin-28, ser-2, lin-14, dpy-22

Gene list: transcription from RNA polymerase II promoter (GO:0006366)
